PMC5843664-41467 2018 3121 MOESM6 ESM.xlsx-T PX2 down-GeneSymbol
Homo sapiens, Enrichr library Rummagene signatures

Study: PMC5843664
Set type: gene sets mined from supplementary tables of open-access papers
Resource: https://rummagene.com/

Labelled down (576):
AADAC, AAMDC, AASS, ABAT, ABCA8, ABCB8, ACAD10, ACAD8, ACADL, ACADS, ACADSB, ACAT1, ACO2, ACOT1, ACOT11, ACOT13, ACOT2, ACSF2, ACSF3, ACSM3, ACSS1, ADA, ADCK1, ADH1A, ADH1B,
ADH1C, ADH7, ADHFE1, ADSS1, AFG1L, AFMID, AHCYL2, AIFM1, AK3, AKR1B10, AKR1B15, AKR1C1, AKR1C2, AKR1C3, AKR1C4, AKR7A2, AKR7A3, AKR7L, ALAD, ALCAM, ALDH1A1, ALDH1L1, ALDH1L2, ALDH3A1, ALDH4A1,
ALDH5A1, ALDH6A1, ALDOB, ALG12, AMT, ANK3, ANO9, ANXA10, APOO, APOOL, AQP4, ARHGEF28, ARHGEF37, ARPC1A, ASAP3, ASPA, ATP4A, ATP4B, ATP5F1A, ATP5F1B, ATP5F1C, ATP5F1D, ATP5MG, ATP5MGL, ATP5MJ,
ATP5MK, ATP5PB, ATP5PF, ATP5PO, ATP7A, ATPAF1, ATPAF2, AUH, B4GALNT3, BAIAP2, BCAS3, BCAT2, BCKDHA, BCKDHB, BCKDK, BCS1L, BDH1, BPHL, CA2, CA3, CA4, CA8, CA9, CAB39L, CADPS2,
CAPN13, CAPN8, CAPN9, CBR4, CCKAR, CD36, CDC42BPG, CDH2, CGNL1, CHCHD4, CHCHD6, CHDH, CHGA, CIAO3, CISD1, CISD3, CKB, CKM, CKMT2, CLIC6, CMC1, CMTM4, COA3, COA6, COBLL1,
COL28A1, COL6A5, COMTD1, COQ10B, COQ3, COQ5, COQ6, COQ7, COQ8A, COQ9, COX14, COX17, COX4I1, COX5A, COX5B, COX6A1, COX6B1, COX6C, COX7A2, COX7A2L, COX7A2P2, COX7C, COXFA4, CPA2, CPT2,
CPTP, CRAT, CRBN, CRPPA, CTH, CTSE, CXADR, CXCL17, CYB5R1, CYP3A5, D2HGDH, DBT, DCAF11, DCXR, DECR1, DEPTOR, DGKD, DGLUCY, DHRS13, DHRS2, DHTKD1, DHX32, DLAT, DLG3, DMAC2L,
DMD, DMXL1, DPAGT1, DTNA, DTNB, DUOX2, EARS2, ECHDC2, ECHDC3, ECI2, ECSIT, EEF1A2, EEPD1, EFCAB14, ENDOG, ENTPD5, EPB41L4B, EPHB3, EPN3, ERO1B, ETFDH, F13A1, FA2H, FAAH, FABP3,
FABP4, FAHD2A, FAHD2B, FAM162A, FAM174B, FARP2, FBP2, FBXL8, FBXO2, FDXR, FER1L6, FGD4, FGGY, FHIT, FOLR2, FOLR3, FUT2, FUT2BP, FUT9, FXN, GALNT12, GAMT, GATB, GATD3, GBA2,
GCDH, GDPD1, GFM2, GHRL, GKN1, GKN2, GLUL, GMPR, GNAI1, GNAZ, GNG7, GNMT, GOT1, GPD1L, GPR155, GPRC5C, GPT, GPT2, GSTM2, GSTT1, GSTZ1, GTPBP6, GUF1, H1-0, HADH,
HARS2, HDDC2, HDDC3, HGD, HIBADH, HINT2, HINT3, HIP1R, HPGD, HSCB, HSD17B8, HYI, IBA57, IDH2, IQGAP2, IRF6, ITIH5, JCHAIN, KCNE2, KCNQ1, KCTD14, KGD4, KHNYN, KIAA0513, KLK11,
L1CAM, L2HGDH, LARS2, LDHD, LETMD1, LHPP, LIPF, LIPH, LMF1, LRATD2, MACROD1, MAGI1, MAOA, MAP4K3, MARS2, MCAT, MCCC1, MCCC2, MCEE, MDH1, ME1, ME3, MECR, MICOS13, MINDY1,
MLPH, MLYCD, MMAA, MPC1, MPC2, MPP7, MRPL15, MRPL16, MRPL27, MRPL3, MRPL9, MRPS14, MRPS18B, MRPS24, MRPS25, MST1R, MT-ATP8, MT-CO1, MT-CO2, MT-CO3, MT-CYB, MT-ND1, MT-ND4, MT-ND5, MTFP1,
MTFR1L, MTIF2, MTMR12, MTRES1, MTURN, MTX2, MTX3, MUC5AC, MUC6, MYO19, MYRIP, NADK2, NAXD, NBEAL1, NCAM1, NDUFA10, NDUFA11, NDUFA12, NDUFA2, NDUFA3, NDUFA6, NDUFA7, NDUFA9, NDUFAB1, NDUFB10,
NDUFB11, NDUFB3, NDUFB4, NDUFB5, NDUFB6, NDUFB7, NDUFB8, NDUFB9, NDUFC2, NDUFC2-KCTD14, NDUFS1, NDUFS2, NDUFS4, NDUFS5, NDUFS6, NDUFS7, NDUFS8, NDUFV1, NDUFV2, NFKBIA, NHSL3, NIPSNAP2, NLRX1, NNT, NOSTRIN,
NUBPL, NUDT18, NUDT19, OGDH, OMA1, OPA3, OPLAH, OXCT1, OXSM, PACSIN3, PAFAH2, PAIP2B, PALM3, PARS2, PBLD, PC, PCCA, PCCB, PCSK1N, PDHB, PDHX, PDIA2, PDK1, PDK2, PGC,
PHGDH, PHKG2, PHYHD1, PHYKPL, PI16, PIGN, PIGO, PISD, PITPNC1, PLCB1, PLCD1, PLCXD3, PLEKHA7, PLIN1, PLPP3, PNPLA7, PPIF, PPM1H, PPOX, PPP1R37, PRKAA2, PRKACB, PSAPL1, PSCA, PTER,
PTGR2, PTGR3, PTPMT1, PTS, PXMP2, PYROXD2, RAB11FIP2, RAP1GAP, RAP1GAP2, RBBP9, RDH12, RDH13, RELL1, RGL2, RGN, RHOT1, RIDA, RNASE1, ROMO1, RPL21, RPL23, RPL24, RPL27, RPL31, RPL36,
RPL37A, RPL37AP8, RPS15, RPS20, RPS27, RPS27A, RPS6KA5, RTN4IP1, RUFY3, SARDH, SARS2, SCGN, SCIN, SCO1, SCO2, SDHA, SDHC, SDHD, SDR39U1, SELENBP1, SELENOO, SEPSECS, SFXN2, SFXN4, SFXN5,
SGSM3, SH3GL2, SIDT2, SIRT3, SIRT5, SLC16A10, SLC16A7, SLC1A2, SLC25A16, SLC25A19, SLC25A20, SLC25A35, SLC25A4, SLC25A40, SLC25A46, SLC26A9, SLC29A1, SLC2A12, SLC30A9, SLC37A4, SLC43A1, SLC44A2, SLC4A2, SLC5A5, SLC60A1,
SLC7A8, SLC9A1, SLC9A2, SLC9A3, SLC9A4, SMIM20, SNCG, SNTB1, SORBS2, SPATA20, SPG7, SPRYD4, SRP19, STARD10, STEAP3, SUCLG1, SUCLG2, SULT1B1, SULT2A1, SUOX, SURF1, SYTL1, SYTL2, TANGO2, TBC1D24,
TBC1D4, TECPR1, TFAM, TFF1, TFF2, TGFBRAP1, TIMM21, TIMM29, TJP3, TM7SF2, TMCO4, TMED6, TMEM11, TMEM120A, TMEM126A, TMEM141, TMEM143, TMEM161B, TMEM214, TMEM256, TMEM51, TMEM97, TMPPE, TOM1L1, TPD52L1,
TRIM2, TRIM50, TSLIG3C, TTC7B, TUBB4A, TXNRD2, UBL3, UCKL1, UGT1A6, UNG, UQCRB, UQCRFS1, UQCRFS1P1, UQCRQ, VAMP2, VILL, VPS8, VSIG1, VSIG2, VWA8, WARS2, WDFY2, WDR13, WDR24, WDR37,
XYLT2
